histone H3K56 methyltransferase activity
Homo sapiens, Gene Ontology annotations

Catalysis of the reaction: S-adenosyl-L-methionine + histone H3 L-lysine (position 56) = S-adenosyl-L-homocysteine + histone H3 N6-methyl-L-lysine (position 56). This reaction is the addition of a methyl group to the lysine residue at position 56 of the histone H3 protein.

Identifier: GO:0140759
Synonyms: histone H3K56 methylase activity; histone lysine N-methyltransferase activity (H3-K56 specific); histone methyltransferase activity (H3-K56 specific); histone-H3K56 methyltransferase activity
Parent terms: is a protein-lysine N-methyltransferase activity; is a histone H3 methyltransferase activity
Aspect: molecular function
Evidence codes: IEA electronic annotation; IMP mutant phenotype

Genes annotated directly (1):
- EHMT2 (euchromatic histone lysine methyltransferase 2): enables, IMP PMID:22387026; IEA
